DTL (denticleless E3 ubiquitin protein ligase adapter) (part 1 of 2)
Homo sapiens, TFLink, small- and large-scale evidence

Targets (5297):
A1BG, A2M, A2ML1, AAAS, AACS, AADAC, AAGAB, AAMP, AANAT, AARD, AARS1, AARS2, AARSD1, AATF, ABAT, ABCA4, ABCA6, ABCA7, ABCA8, ABCB6, ABCB9, ABCC1, ABCC10, ABCC11, ABCC12,
ABCC3, ABCC5, ABCC8, ABCD4, ABCF1, ABCF3, ABCG4, ABCG8, ABHD1, ABHD12, ABHD14A-ACY1, ABHD17C, ABHD2, ABHD4, ABHD5, ABI3BP, ABLIM1, ABLIM2, ABR, ABRA, ABRACL, ACAA1, ACACB, ACADS, ACADSB,
ACADVL, ACAP1, ACAP2, ACE, ACHE, ACIN1, ACKR1, ACKR2, ACLY, ACO2, ACOX2, ACOXL, ACR, ACRBP, ACRV1, ACSBG1, ACSBG2, ACSF2, ACSF3, ACSL3, ACSL6, ACSS1, ACSS2, ACTB, ACTG2,
ACTMAP, ACTN1, ACTN2, ACTN4, ACTR1B, ACTR8, ACVR1, ACVR2B, ACVRL1, ACY1, ADA, ADAD1, ADAM15, ADAM19, ADAMTS10, ADAMTS4, ADAMTS5, ADAMTS6, ADAMTS7, ADAMTS9, ADAMTSL4, ADAMTSL5, ADCK1, ADCK2, ADCY2,
ADCY4, ADCY5, ADCY7, ADCY9, ADCYAP1, ADCYAP1R1, ADD2, ADD3, ADGRB1, ADGRB2, ADGRD1, ADGRD2, ADGRG1, ADGRG3, ADGRG7, ADGRL1, ADGRL3, ADH5, ADH7, ADHFE1, ADK, ADNP2, ADORA1, ADORA3, ADPRH,
ADRA1B, ADTRP, AEBP1, AFAP1L1, AFAP1L2, AFDN, AFF3, AFF4, AGAP2, AGAP3, AGBL2, AGBL5, AGER, AGK, AGO2, AGPAT1, AGPAT3, AGRN, AGRP, AGXT, AGXT2, AHCY, AHCYL1, AHDC1, AHNAK,
AHSA2P, AICDA, AIF1, AIFM2, AIFM3, AIG1, AIP, AJAP1, AJUBA, AK1, AK5, AK8, AKAIN1, AKAP1, AKAP13, AKAP8, AKNA, AKR1A1, AKR1C1, AKT1, AKT2, ALAD, ALDH1A2, ALDH1L1, ALDH3A2,
ALDH3B2, ALDH6A1, ALDH7A1, ALDH8A1, ALDOA, ALK, ALKBH1, ALOX15, ALOX5, ALPI, ALS2CL, AMBP, AMBRA1, AMFR, AMHR2, AMMECR1L, AMN, AMN1, AMOTL2, AMPD2, AMPD3, AMT, ANAPC13, ANAPC5, ANGPT4,
ANGPTL6, ANGPTL8, ANK1, ANK2, ANK3, ANKDD1A, ANKEF1, ANKIB1, ANKLE2, ANKMY1, ANKRD11, ANKRD13A, ANKRD13B, ANKRD13D, ANKRD17, ANKRD24, ANKRD34A, ANKRD40CL, ANKRD44, ANKRD46, ANKRD53, ANKRD55, ANKRD6, ANKRD61, ANKRD66,
ANKS1B, ANKS3, ANKZF1, ANLN, ANO10, ANO2, ANO7, ANP32E, ANPEP, ANTXR1, ANXA11, ANXA13, ANXA4, AOAH, AOC2, AOC3, AOX1, AP1G2, AP1M2, AP2A1, AP2A2, AP2B1, AP2M1, AP2S1, AP3B2,
AP3D1, AP3M1, AP3S2, AP4M1, AP5Z1, APBB2, APC, APC2, APCS, APH1B, APLP1, APOA2, APOBEC3A, APOBEC4, APOL1, APOL3, APOLD1, APOM, APP, AQP1, AQP3, AQP5, AQP6, ARAP1, ARAP3,
ARF3, ARFGAP1, ARFGAP2, ARFGEF2, ARHGAP1, ARHGAP15, ARHGAP18, ARHGAP19, ARHGAP21, ARHGAP22, ARHGAP23, ARHGAP25, ARHGAP26, ARHGAP27, ARHGAP28, ARHGAP35, ARHGAP40, ARHGAP44, ARHGAP9, ARHGDIG, ARHGEF1, ARHGEF10, ARHGEF10L, ARHGEF11, ARHGEF15,
ARHGEF16, ARHGEF17, ARHGEF2, ARHGEF25, ARHGEF3, ARHGEF39, ARHGEF9, ARID1B, ARID3C, ARID5A, ARL2, ARL5C, ARL6, ARL6IP6, ARMC3, ARMC6, ARMC7, ARMCX4, ARMH4, ARPC2, ARPC5L, ARPIN, ARPIN-AP3S2, ARRB1, ARRB2,
ARSA, ARSG, ART3, ART5, ARTN, ARVCF, ASAH1, ASAH2, ASAP1, ASAP3, ASB10, ASB16, ASB18, ASB2, ASB3, ASCC2, ASGR2, ASH1L, ASIC1, ASIC2, ASIC4, ASIP, ASPDH, ASPH, ASPHD1,
ASPHD2, ASPSCR1, ASRGL1, ASTL, ASTN2, ASXL3, ATAD2, ATAT1, ATF5, ATF7, ATF7-NPFF, ATG13, ATG2A, ATG3, ATG4C, ATG7, ATG9A, ATG9B, ATL2, ATN1, ATOH8, ATOSA, ATOSB, ATOX1, ATP10B,
ATP10D, ATP11A, ATP13A3, ATP1A2, ATP1A3, ATP1A4, ATP1B2, ATP1B3, ATP2A1, ATP2A3, ATP2B2, ATP2B3, ATP4A, ATP5MC1, ATP5MC2, ATP5PD, ATP6AP1, ATP6V0B, ATP6V0D1, ATP6V1B1, ATP6V1C2, ATP6V1E2, ATP8A1, ATP8B2, ATP8B3,
ATP8B4, ATP9A, ATP9B, ATRIP, ATXN2, ATXN2L, ATXN7, ATXN7L1, ATXN7L2, ATXN7L3, AUNIP, AUP1, AURKB, AURKC, AUTS2, AVIL, AVPR2, AWAT2, AXIN2, AXL, AZGP1, AZIN1, AZIN2, B3GNT2, B3GNT8,
B4GALNT1, B4GALNT2, B4GALNT3, B4GALT2, B4GALT3, B4GALT7, BAALC, BABAM2, BACE2, BACH2, BAG1, BAG6, BAHD1, BAIAP2, BAIAP2L1, BANP, BAP1, BATF2, BAZ2A, BBC3, BBS1, BBX, BCAM, BCAN, BCAR1,
BCAR3, BCAS1, BCAS4, BCAT1, BCAT2, BCKDHA, BCL11A, BCL2L12, BCL2L14, BCL2L15, BCL3, BCL6, BCL7B, BCL7C, BCORL1, BCR, BDH1, BDKRB1, BDNF, BEAN1, BECN1, BEGAIN, BEND6, BEND7, BEST2,
BFSP2, BICC1, BICD1, BICDL1, BICRAL, BID, BLCAP, BLM, BLOC1S2, BLTP2, BMAL1, BMERB1, BMP4, BMP7, BMPER, BNIPL, BOC, BOLA3, BPI, BPIFB1, BPIFB2, BPIFB4, BRAT1, BRD2, BRD3,
BRD4, BRD9, BRI3, BRIP1, BRMS1, BRPF1, BRPF3, BRSK1, BRSK2, BSCL2, BTAF1, BTBD16, BTBD18, BTBD19, BTBD2, BTBD9, BTN2A2, BTN3A2, BTNL8, BUB1B, BUD23, BUD31, C11orf52, C12orf57, C14orf119,
C17orf75, C18orf63, C19orf12, C19orf47, C19orf53, C19orf81, C1GALT1, C1orf216, C1orf226, C1orf94, C1QA, C1QB, C1QL4, C1QTNF1, C1QTNF2, C1QTNF3, C1QTNF4, C1QTNF5, C1QTNF6, C1R, C1RL, C1S, C2, C20orf141, C21orf58,
C21orf91, C22orf39, C2CD2, C2CD2L, C2CD5, C2orf15, C2orf81, C2orf92, C3, C3orf49, C3orf62, C3orf70, C4orf17, C4orf36, C4orf54, C5orf46, C5orf47, C5orf63, C5orf67, C6, C6orf136, C6orf141, C6orf163, C7orf25, C8orf74,
C9orf152, CA1, CA11, CA13, CA14, CA4, CA5A, CA6, CAB39, CABIN1, CABP1, CABP2, CABP5, CABP7, CACHD1, CACNA1A, CACNA1C, CACNA1D, CACNA1E, CACNA2D2, CACNA2D4, CACNB3, CACNB4, CACNG1, CACNG5,
CACNG7, CACUL1, CAD, CADM1, CADM4, CADPS, CAGE1, CALB1, CALB2, CALCOCO1, CALCOCO2, CALD1, CALHM1, CALML4, CALN1, CAMK1, CAMK1G, CAMK2B, CAMK2G, CAMK2N2, CAMKK1, CAMKK2, CAMLG, CAMSAP3, CAMTA2,
CANX, CAP1, CAPG, CAPN1, CAPN10, CAPN12, CAPN13, CAPN3, CAPNS1, CAPRIN2, CAPZB, CARD10, CARD11, CARD14, CARHSP1, CARMIL3, CASKIN2, CASP7, CASP8, CASTOR2, CASTOR3P, CASZ1, CATIP, CATSPERB, CATSPERE,
CATSPERG, CATSPERT, CBFA2T3, CBLIF, CBLL1, CBX4, CBX7, CBY1, CC2D1B, CC2D2A, CC2D2B, CCBE1, CCDC102A, CCDC112, CCDC116, CCDC120, CCDC121, CCDC124, CCDC125, CCDC136, CCDC137, CCDC140, CCDC144NL, CCDC159, CCDC180,
CCDC187, CCDC190, CCDC200, CCDC30, CCDC33, CCDC51, CCDC57, CCDC61, CCDC66, CCDC69, CCDC80, CCDC85B, CCDC85C, CCDC88B, CCDC88C, CCDC97, CCDC9B, CCHCR1, CCIN, CCKBR, CCL1, CCL11, CCL14, CCL16, CCL19,
CCL2, CCL22, CCL27, CCL28, CCL3L1, CCM2L, CCN1, CCN5, CCNE1, CCNL2, CCNY, CCR1, CCR10, CCR6, CCS, CCSER1, CCT5, CCT6B, CCT7, CCT8, CD101, CD14, CD163, CD163L1, CD164L2,
CD19, CD1D, CD1E, CD22, CD27, CD276, CD300A, CD300LD, CD300LG, CD33, CD37, CD3D, CD3E, CD4, CD44, CD47, CD52, CD53, CD58, CD59, CD6, CD63, CD68, CD74, CD79A,
CD79B, CD82, CD86, CD9, CD96, CDC14A, CDC25B, CDC42BPB, CDC42EP3, CDC42EP4, CDC42EP5, CDC45, CDC6, CDC7, CDCA2, CDCA3, CDCP1, CDH1, CDH11, CDH13, CDH15, CDH17, CDH18, CDH22, CDH23,
CDH3, CDH8, CDHR1, CDHR3, CDHR4, CDHR5, CDK12, CDK14, CDK18, CDK3, CDK5, CDK5R1, CDK5RAP1, CDK5RAP2, CDK5RAP3, CDKL2, CDNF, CDV3, CEACAM16, CEACAM19, CEACAM4, CEACAM5, CEACAM8, CEBPZOS, CELA1,
CELA2B, CELA3B, CELF1, CELF2, CELF3, CELF6, CELSR2, CELSR3, CEMP1, CENPP, CEP112, CEP131, CEP192, CEP250, CEP295, CEP295NL, CEP43, CEP68, CEP72, CEP85L, CEP89, CEP95, CEPT1, CERKL, CERS2,
CERS5, CES1, CES2, CES4A, CFAP144, CFAP157, CFAP20DC, CFAP221, CFAP251, CFAP36, CFAP44, CFAP45, CFAP46, CFAP65, CFAP73, CFAP91, CFAP92, CFAP97D2, CFAP99, CFB, CFL1, CFP, CFTR, CGB7, CGGBP1,
CGN, CGNL1, CGREF1, CHAMP1, CHAT, CHCHD10, CHCHD6, CHCT1, CHD2, CHD3, CHD4, CHD5, CHD7, CHEK1, CHGA, CHI3L1, CHI3L2, CHIA, CHID1, CHIT1, CHKB-CPT1B, CHL1, CHLSN, CHM, CHMP3,
CHMP5, CHN2, CHORDC1, CHRD, CHRDL2, CHRM1, CHRNA10, CHRNA5, CHRNA7, CHRNB1, CHRNB2, CHST12, CHSY1, CHTF18, CHTOP, CIART, CIB2, CIB4, CIC, CIDEC, CIITA, CILP, CIMAP3, CIMIP1, CIMIP2B,
CIMIP4, CIMIP6, CIPC, CIRBP, CIROZ, CISD3, CIZ1, CKMT1A, CLASP1, CLASRP, CLC, CLCF1, CLCN1, CLCN2, CLCN7, CLDN11, CLDN12, CLDN2, CLDN4, CLDN5, CLDN7, CLEC11A, CLEC1B, CLEC3B, CLEC4A,
CLEC4F, CLIC1, CLIC5, CLIP1, CLIP2, CLIP3, CLIP4, CLK2, CLK3, CLMP, CLN3, CLNS1A, CLPB, CLPSL1, CLPTM1, CLPTM1L, CLSTN1, CLSTN3, CLTC, CLUH, CLUL1, CLVS1, CMIP, CMKLR1, CMSS1,
CMTM2, CMTR1, CNGA2, CNGA4, CNGB1, CNKSR1, CNN1, CNN3, CNOT1, CNOT10, CNOT12, CNOT3, CNOT4, CNOT6L, CNP, CNTD1, CNTN2, CNTNAP1, CNTNAP4, CNTRL, COA1, COA5, COASY, COG4, COG8,
COL11A2, COL13A1, COL14A1, COL16A1, COL17A1, COL1A1, COL20A1, COL21A1, COL22A1, COL27A1, COL2A1, COL4A6, COL5A3, COL7A1, COL8A1, COL8A2, COL9A1, COL9A2, COLGALT1, COLQ, COMMD10, COP1, COPE, COPG1, COPS3,
COPS5, COPS6, COPS7A, COPS9, COPZ1, COPZ2, COQ10A, COQ8A, COQ8B, COQ9, CORO1A, CORO1B, CORO2A, CORO2B, CORO7, CORO7-PAM16, COTL1, COX17, COX4I1, COX6B1, COX6B2, COX8C, COXFA4, COXFA4L2, CP,
CPA1, CPAMD8, CPEB1, CPEB4, CPLANE1, CPLX1, CPM, CPN1, CPNE1, CPNE2, CPNE4, CPNE6, CPNE8, CPOX, CPSF1, CPSF4, CPT1A, CPT1B, CPT1C, CPT2, CPVL, CRB2, CREB1, CREB3L1, CREB5,
CREBBP, CRHR1, CRIM1, CRIP2, CRISPLD2, CRMP1, CROCC, CRTAM, CRTC2, CRTC3, CRY1, CRY2, CRYAB, CRYBB1, CRYBB3, CRYBG2, CRYZL1, CS, CSF1R, CSF2RA, CSF2RB, CSF3R, CSH2, CSHL1, CSK,
CSMD2, CSNK1E, CSNK1G2, CSNK2A2, CSPP1, CSRP1, CST1, CST2, CST3, CST4, CST5, CST9, CSTF1, CSTPP1, CT62, CTAGE1, CTC1, CTDNEP1, CTDSPL, CTF1, CTNNA1, CTNNA2, CTNNB1, CTNND1, CTNND2,
CTSA, CTSD, CTSH, CTSK, CTTN, CTTNBP2, CTTNBP2NL, CUEDC1, CUEDC2, CUL2, CUL3, CUL4A, CUL9, CUZD1, CX3CL1, CX3CR1, CXCL12, CXCL16, CXCL17, CXCL3, CXCL5, CXCL6, CXCR2, CXXC1, CXXC5,
CYB561, CYB561A3, CYB561D1, CYB561D2, CYB5D2, CYB5R2, CYB5R3, CYFIP1, CYFIP2, CYP17A1, CYP1A2, CYP27A1, CYP2A6, CYP2B6, CYP2D6, CYP2E1, CYP2F1, CYP2J2, CYP3A5, CYP46A1, CYP4B1, CYP4F12, CYP4F3, CYP4F8, CYRIB,
CYSLTR2, CYSTM1, CYTH1, CYTH2, CYTH3, CYTIP, D2HGDH, DAAM1, DAAM2, DAB1, DAGLB, DAO, DAP, DAPK1, DAPK2, DBH, DBI, DBN1, DBNDD2, DBNL, DCAF11, DCAF15, DCAF4, DCAF8, DCDC2C,
DCHS1, DCHS2, DCLRE1C, DCST1, DCST2, DCSTAMP, DCTN1, DCTN2, DCTN6, DCUN1D4, DDAH1, DDB1, DDC, DDIAS, DDIT4L, DDR1, DDRGK1, DDX23, DDX39A, DDX39B, DDX4, DDX46, DDX47, DDX49, DDX5,
DDX54, DDX59, DDX6, DEAF1, DEDD, DEF6, DEF8, DEFA5, DEFB118, DEFB119, DEFB121, DEFB124, DEFB126, DEFB129, DENND1C, DENND2B, DENND2D, DENND3, DENND4B, DEPDC5, DERL1, DERL3, DESI1, DET1, DGAT1,
DGAT2, DGCR2, DGCR6L, DGCR8, DGKA, DGKD, DGKG, DGKZ, DHCR7, DHPS, DHRS1, DHRS11, DHRS13, DHRS7B, DHRSX, DHX37, DHX38, DHX40, DHX58, DIABLO, DIAPH1, DIP2C, DISP2, DKC1, DKFZp313A047,
DKK1, DKK3, DLG2, DLG3, DLG4, DLG5, DLGAP4, DLGAP5, DLK2, DLL3, DLX5, DMAC2, DMAC2L, DMAP1, DMBT1, DMC1, DMKN, DMPK, DMRT2, DMRTC2, DMTN, DMWD, DMXL1, DMXL2, DNAAF10,
DNAAF3, DNAAF5, DNAH10, DNAH17, DNAH2, DNAH5, DNAH9, DNAI1, DNAI2, DNAJA3, DNAJA4, DNAJB11, DNAJB12, DNAJB13, DNAJB2, DNAJB4, DNAJB5, DNAJB8, DNAJC13, DNAJC18, DNAJC5G, DNAJC7, DNASE1L1, DNASE1L3, DNHD1,
DNM1, DNM2, DNMT3A, DNMT3B, DNMT3L, DNPEP, DNTTIP1, DOC2B, DOCK10, DOCK4, DOCK6, DOCK9, DOK2, DOK4, DOK7, DPAGT1, DPEP1, DPEP2, DPF1, DPF2, DPF3, DPH1, DPH7, DPP3, DPP9,
DPPA4, DPYS, DPYSL2, DPYSL3, DQX1, DRC11, DRC11L, DRC3, DRC5, DRG2, DROSHA, DRP2, DST, DTNA, DTNB, DTX1, DTX3, DTX4, DUOX1, DUS2, DUS3L, DUSP11, DUSP15, DUSP26, DUSP29,
DUSP3, DUX4, DVL1, DVL2, DVL3, DXO, DYDC1, DYNC1LI2, DYNC2I1, DYRK1B, DYRK4, DYSF, EAF1, EBAG9, EBF1, EBF4, EBI3, EBNA1BP2, EBP, ECE1, ECH1, ECHDC2, EDA2R, EDAR, EDC3,
EDC4, EDDM13, EEF1AKMT3, EEF1D, EEF1G, EEPD1, EFCAB13, EFCAB5, EFEMP1, EFHC1, EFNA1, EFNA3, EFR3A, EFTUD2, EGFL8, EGFLAM, EGFR, EGLN2, EGR2, EHBP1L1, EHD1, EHHADH, EHMT1, EHMT2, EIF1B,
EIF2AK4, EIF2B3, EIF2B4, EIF2B5, EIF2S3B, EIF3B, EIF3D, EIF3F, EIF3L, EIF4A1, EIF4A3, EIF4E3, EIF4EBP1, EIF4G1, EIF4G3, EIF6, ELAPOR1, ELF3, ELFN1, ELFN2, ELK3, ELL3, ELMO2, ELMO3, ELOA3DP,
ELOC, ELOF1, ELOVL1, ELOVL3, ELP3, ELP5, EMC1, EMC10, EMC8, EMC9, EME1, EMID1, EMILIN1, EML1, EML2, EML3, EML4, EMP1, EMP3, EMX2, EN1, ENGASE, ENO2, ENO3, ENOSF1,
ENPEP, ENPP2, ENPP6, ENPP7, ENSA, ENTPD1, ENTPD6, ENTREP1, ENTREP2, ENTREP3, ENY2, EOLA1, EP400, EPAS1, EPB41L1, EPB41L2, EPB41L3, EPB41L4A, EPDR1, EPHA1, EPHA10, EPHB2, EPHB4, EPN1, EPN2,
EPN3, EPOR, EPPIN, EPPK1, EPS15, EPS15L1, EPS8, EPS8L3, ERAL1, ERBB2, ERBB3, ERC2, ERCC1, ERCC2, ERCC3, ERCC6, ERCC8, EREG, ERFL, ERGIC1, ERGIC3, ERICH5, ERMARD, ERN1, ERP27,
ERRFI1, ERV3-1, ERVW-1, ESPN, ESPNL, ESR2, ESRP1, ESRP2, ESRRA, ESYT1, ESYT3, ETNK2, ETV5, EVA1A, EVI5L, EVL, EWSR1, EXOC3L1, EXOC3L2, EXOC6B, EXOC7, EXOSC10, EXOSC4, EXPH5, EXT1,
EXT2, EXTL3, EYA1, EYA2, EZH1, F2, F2RL1, FAAP100, FABP3, FABP6, FADD, FADS1, FADS2, FADS3, FAF2, FAIM2, FAM107B, FAM110B, FAM117A, FAM131A, FAM131C, FAM135B, FAM13A, FAM13C, FAM149B1,
FAM151A, FAM167A, FAM169A, FAM169BP, FAM170B, FAM174B, FAM178B, FAM186B, FAM193B, FAM20A, FAM219A, FAM219B, FAM220A, FAM221B, FAM222B, FAM227A, FAM228B, FAM237A, FAM237B, FAM3D, FAM50A, FAM53C, FAM81A, FAM89A, FAM90A1,
FAM91A1, FANCD2, FANCD2OS, FANCG, FAP, FARP2, FASTKD2, FAXC, FAXDC2, FBF1, FBH1, FBLIM1, FBLN1, FBLN2, FBLN5, FBN3, FBP1, FBRS, FBRSL1, FBXL15, FBXL6, FBXO10, FBXO17, FBXO21, FBXO24,
FBXO32, FBXO38, FBXO40, FBXO41, FBXO9, FBXW12, FBXW4, FCER1G, FCER2, FCHSD1, FCMR, FCRL2, FCRL3, FCSK, FDFT1, FDPS, FEN1, FERMT2, FERMT3, FERRY3, FEV, FEZ1, FEZ2, FGD1, FGD3,
FGF1, FGF12, FGF6, FGFR1, FGFR2, FGGY, FGR, FHAD1, FIBCD1, FIBP, FIG4, FILIP1L, FITM1, FITM2, FIZ1, FKBP11, FKBP1B, FKBP4, FKBP5, FKBP7, FKBP8, FKBPL, FKRP, FLACC1, FLAD1,
FLCN, FLI1, FLNA, FLNB, FLNC, FLOT1, FLRT1, FLRT2, FLT3LG, FLVCR2, FLYWCH1, FMNL1, FMO2, FN1, FN3KRP, FNDC3B, FNDC5, FNDC8, FNDC9, FNTB, FOLR1, FOSB, FOSL2, FOXJ3, FOXN1,
FOXN4, FOXO1, FOXP3, FOXP4, FOXR1, FOXRED1, FOXS1, FPR1, FPR2, FRAS1, FRAT1, FREM1, FRMD4A, FRMPD1, FRMPD2, FRMPD3, FSCN2, FSCN3, FSIP2, FST, FSTL1, FSTL4, FTHL17, FTL, FTO,
FTSJ1, FTSJ3, FUBP1, FUBP3, FUCA1, FURIN, FUS, FUZ, FXR2, FXYD1, FXYD3, FXYD4, FXYD5, FYCO1, FYN, G6PD, GAA, GAB4, GABBR1, GABBR2, GABRB2, GABRB3, GABRG2, GABRG3, GABRP,
GABRR2, GAD1, GAK, GAL3ST1, GAL3ST4, GALNT10, GALNT12, GALNT14, GALNT15, GALNT6, GALNT7, GALNT8, GALP, GALT, GAN, GANAB, GAP43, GAPDHS, GARIN3, GARIN5A, GARIN6, GARNL3, GAS2L2, GAST, GATA1,
GATAD1, GATB, GBA1, GBA2, GC, GCC1, GCGR, GCK, GCKR, GCLC, GCN1, GCNA, GCNT1, GCSAM, GDAP1, GDF11, GDF2, GDF5-AS1, GDF6, GDI1, GDI2, GDPD2, GDPD3, GDPD4, GDPD5,
GEMIN4, GET3, GET4, GFAP, GFI1, GFI1B, GFOD2, GFY, GGA3, GGN, GGNBP2, GGT7, GH2, GHRHR, GHSR, GIGYF2, GIPC2, GIPR, GIT1, GJA4, GJA5, GJB1, GJC1, GLCE, GLI1,
GLI2, GLI4, GLMP, GLRA1, GLS2, GLT1D1, GLT8D1, GLUL, GLYCTK, GLYR1, GM2A, GMCL1, GMEB2, GMPPA, GNA15, GNAI2, GNAO1, GNAS, GNB3, GNE, GNG2, GNG8, GNL1, GNL3L, GNLY,
GNPAT, GNRH2, GOLGA2, GOLT1A, GON7, GOSR1, GOT1L1, GP1BA, GP2, GP5, GPAM, GPANK1, GPAT4, GPBP1, GPBP1L1, GPC1, GPC2, GPD1, GPHA2, GPHN, GPI, GPR101, GPR139, GPR141, GPR146,
GPR161, GPR162, GPR17, GPR21, GPR3, GPR4, GPR68, GPR87, GPRASP1, GPRC5A, GPRC5C, GPRIN2, GPSM2, GPT2, GPX3, GRAMD1A, GRAMD1B, GRAMD2A, GRAMD2B, GRAMD4, GRAP2, GRB10, GRB2, GRB7, GREB1,
GRHL1, GRHL3, GRHPR, GRIA1, GRIA3, GRID2, GRID2IP, GRIFIN, GRIK4, GRIK5, GRIN2A, GRIN2B, GRINA, GRIP1, GRIP2, GRIPAP1, GRK2, GRK6, GRM2, GRM4, GRM6, GRM7, GRM8, GRPEL2, GSAP,
GSDMA, GSDMB, GSDME, GSG1, GSK3B, GSN, GSTCD, GSTK1, GSTM2, GSTM3, GSTM5, GSTO2, GSTT4, GSTZ1, GTF2F2, GTF2H4, GTF2IRD1, GTF3C1, GTF3C2, GTF3C3, GTPBP1, GTPBP3, GTPBP6, GTSF1, GTSF1L,
GUCA1A, GUCA2B, GUCD1, GUK1, GUSB, GYS1, GZF1, H2AC1, H2AC21, H2BC1, H3-3A, H3-5, H6PD, HABP2, HABP4, HADH, HADHA, HAGH, HAL, HAO2, HAPLN1, HAPLN2, HAPLN4, HARBI1, HAS1,
HAUS8, HAVCR1, HAX1, HBEGF, HBS1L, HCK, HCRT, HDAC1, HDAC11, HDAC3, HDAC4, HDAC5, HDAC6, HDAC7, HDAC9, HDDC2, HDGF, HDGFL2, HDGFL3, HDHD3, HDLBP, HEBP1, HECW1, HECW2, HEG1,
HEPACAM, HERC1, HERC2, HERC3, HERPUD2, HEXA, HEY1, HGS, HHAT, HHATL, HHEX, HHIPL1, HHIPL2, HHLA1, HIBCH, HIC1, HID1, HIF1AN, HIF3A, HIGD2A, HINFP, HINT1, HIPK4, HIRA, HKDC1,
HLA-DMA, HLA-DMB, HLA-DOA, HLA-DPA1, HLA-DRA, HLF, HM13, HMCN1, HMGCL, HMGCLL1, HMGCS1, HMGXB3, HMOX1, HNF1A, HNF4A, HNRNPA1, HNRNPA1L2, HNRNPD, HNRNPDL, HNRNPH1, HNRNPH3, HNRNPLL, HNRNPM, HNRNPU, HOGA1,
HOMER3, HOOK2, HOOK3, HOXA13, HOXA2, HOXA3, HOXB1, HOXB6, HOXB9, HOXC6, HOXD11, HP, HP1BP3, HPCAL1, HPN, HPS1, HPS4, HPS5, HPS6, HPSE, HPX, HR, HRC, HRG, HRH1,
HRH2, HRH3, HROB, HS1BP3, HS2ST1, HSD11B1L, HSD17B1, HSD17B12, HSD17B2, HSP90AB1, HSPA2, HSPG2, HTATIP2, HTD2, HTR1A, HTR3E, HTRA2, HVCN1, HYDIN, HYI, HYOU1, IARS1, ICA1, ICAM5, IDE,
IDH1, IDH2, IDH3B, IDS, IFFO1, IFI27, IFITM1, IFITM10, IFNAR1, IFT122, IFT172, IFT20, IFT25, IFT38, IFT46, IFT74, IFT80, IGDCC3, IGDCC4, IGF2BP1, IGF2R, IGFBP5, IGFBP6, IGFL1, IGFL2,
IGFL4, IGFN1, IGHV3-35, IGKC, IGKV1OR2-108, IGKV2D-40, IGLC3, IGLC7, IGLJ1, IGLJ6, IGLL1, IGLV1-50, IGLV3-1, IGLV3-10, IGLV3-16, IGLV3-21, IGLV3-22, IGLV3-27, IGLV4-3, IGLV9-49, IGSF22, IGSF23, IGSF9, IKBKB, IKBKG,
IKZF4, IL10, IL11, IL11RA, IL12A, IL12B, IL12RB1, IL15, IL15RA, IL16, IL17B, IL17RC, IL17RD, IL17RE, IL18BP, IL1B, IL1R1, IL1R2, IL1RAP, IL20RB, IL23A, IL23R, IL27RA, IL2RA, IL2RB,
IL2RG, IL3, IL32, IL36RN, IL38, IL40, IL4I1, IL4R, IL6R, IL7, IL7R, ILDR1, ILF2, ILF3, ILKAP, IMPDH1, INAVA, INCENP, INF2, ING4, INHA, INHBA, INHBC, INHBE, INKA2,
INMT, INO80E, INPP4A, INPP5A, INPP5D, INPP5K, INPPL1, INSR, INSYN1, INTS1, INTS14, INTS15, INTS9, IP6K3, IPO13, IQANK1, IQCB1, IQCF3, IQCF5, IQCF6, IQCH, IQGAP1, IQSEC1, IQSEC2, IQUB,
IRAG1, IRF3, IRF9, IRGQ, ISCU, ISG20, ISG20L2, ISL2, ISLR, ISLR2, ISOC2, IST1, ISX, ITFG1, ITFG2, ITGA10, ITGA3, ITGA5, ITGA7, ITGA9, ITGAD, ITGAE, ITGAM, ITGAV, ITGB1,
ITGB2, ITGB4, ITGB5, ITGB7, ITIH3, ITIH4, ITIH5, ITIH6, ITK, ITM2C, ITPA, ITPR1, ITPRIP, ITSN1, IVD, IWS1, IYD, JAG1, JAKMIP2, JAM2, JAML, JARID2, JAZF1, JCAD, JMJD4,
JMJD7, JOSD2, JPH2, JPH4, JSRP1, JUP, KALRN, KANK4, KANSL2, KANSL3, KASH5, KAT2A, KAT6B, KATNB1, KAZALD1, KAZN, KCNA2, KCNA6, KCNAB1, KCNAB2, KCNB1, KCNC2, KCND1, KCND3, KCNG4,
KCNH7, KCNIP1, KCNIP2, KCNJ12, KCNJ14, KCNJ3, KCNK1, KCNK10, KCNK3, KCNK4, KCNK7, KCNMA1, KCNN1, KCNN3, KCNN4, KCNQ1, KCNQ2, KCNQ3, KCNQ4, KCNS1, KCNS2, KCNT1, KCNV1, KCP, KCTD1,
KCTD10, KCTD15, KCTD16, KCTD17, KCTD2, KDELR1, KDM2B, KDM3A, KDM4B, KDM5B, KDM5C, KEL, KHK, KHNYN, KHSRP, KIAA0040, KIAA0513, KIAA0753, KIAA0930, KIAA1217, KIAA1614, KIAA1671, KIF17, KIF1A, KIF2B,
KIF2C, KIF3A, KIF3C, KIF5C, KIFC1, KIFC3, KIRREL2, KIZ, KLC1, KLC2, KLC4, KLF11, KLF13, KLF15, KLF7, KLHDC3, KLHDC4, KLHL22, KLHL23, KLHL26, KLHL29, KLHL3, KLHL36, KLHL5, KLHL7,
KLK1, KLK11, KLK12, KLK13, KLK14, KLK15, KLK2, KLK3, KLK4, KLK6, KLK8, KLK9, KLRC1, KLRF2, KLRG1, KMO, KMT2A, KMT5C, KNCN, KNDC1, KNTC1, KPLCE, KPNA1, KREMEN1, KREMEN2,
KRT13, KRT14, KRT16, KRT18, KRT33A, KRT5, KRT6B, KRT7, KRT78, KRT79, KRT8, KRT80, KRT82, KRT86, KRTAP10-1, KRTAP10-12, KRTAP10-3, KRTAP10-4, KRTAP10-6, KRTAP10-9, KRTAP11-1, KRTAP13-1, KRTAP13-2, KRTAP13-3, KRTAP20-1,
KRTAP3-1, KRTAP5-6, KRTAP6-3, KRTAP9-3, KRTAP9-8, KRTCAP2, KSR1, KXD1, KY, KYAT3, L1TD1, L3MBTL1, L3MBTL3, LACTBL1, LAG3, LAMA5, LAMB2, LAMTOR4, LANCL2, LARGE1, LARGE2, LARP1, LARP6, LARP7, LAT,
LAT2, LBHD2, LBR, LCAT, LCE3A, LCE3D, LCE6A, LCK, LCLAT1, LCMT1, LCN2, LCN9, LCTL, LDAH, LDB1, LDHC, LDLRAD3, LDLRAD4, LDLRAP1, LEAP2, LEF1, LELP1, LEMD2, LETM1, LETMD1,
LFNG, LGALS3, LGALS4, LGALS7, LGALS9, LGI4, LGMN, LGR4, LHCGR, LHFPL2, LHFPL4, LHFPL7, LHPP, LHX1, LHX5, LHX6, LIG1, LIG3, LILRA1, LILRB1, LILRB2, LILRB4, LIM2, LIMA1, LIMCH1,
LIMS1, LIN52, LINC02961, LINC03042, LINGO1, LINGO2, LIPA, LIPC, LIPE, LITAF, LIX1L, LLGL1, LMAN1, LMAN2L, LMBR1L, LMBRD2, LMF1, LMLN, LMNB2, LMNTD1, LMNTD2, LMO1, LMO3, LMO7, LMTK3,
LOC100505841, LOC101059915, LOC102723971, LOC400499, LOX, LOXHD1, LOXL1, LOXL3, LPAR5, LPCAT3, LPCAT4, LPIN1, LPO, LPP, LRCH4, LRCOL1, LRIF1, LRIG2, LRIG3, LRMDA, LRP1, LRP2, LRP3, LRP4, LRP5L,
LRP6, LRP8, LRRC14, LRRC23, LRRC27, LRRC31, LRRC34, LRRC37B, LRRC3B, LRRC41, LRRC46, LRRC49, LRRC4B, LRRC4C, LRRC73, LRRC74A, LRRC8A, LRRD1, LRRFIP1, LRRFIP2, LRRIQ3, LRRK1, LRRN4, LRRTM1, LRSAM1,
LRTOMT, LSAMP, LSM7, LSP1, LSR, LST1, LTA, LTA4H, LTAP1, LTB4R, LTBP1, LTBP2, LTBP3, LTBP4, LTBR, LTN1, LUZP2, LY6E, LY6G6D, LY6G6E, LY6K, LY9, LYG2, LYNX1, LYPD3,
LYPD4, LYPD5, LYPD6B, LYZL6, LZTR1, LZTS2, LZTS3, M1AP, M6PR, MACF1, MACROD2, MACROH2A1, MAD1L1, MAFF, MAFK, MAG, MAGEA4, MAGED2, MAGI1, MAGI2, MAMDC2, MAMSTR, MAN1C1, MAN2A2, MAN2B1,
MAN2B2, MAN2C1, MAP1LC3A, MAP2K2, MAP3K11, MAP3K12, MAP3K14, MAP3K19, MAP3K2, MAP3K3, MAP3K6, MAP3K7CL, MAP3K8, MAP3K9, MAP4, MAP4K1, MAP4K2, MAP4K3, MAP4K4, MAP6D1, MAP7, MAPK10, MAPK3, MAPK7, MAPK8IP1,
MAPK9, MAPKAP1, MAPKAPK3, MAPRE3, MARCHF10, MARCHF4, MARCHF6, MARCHF8, MARCHF9, MARCKS, MARCO, MARF1, MARK2, MARK4, MARS1, MARVELD1, MARVELD3, MASP1, MASP2, MAST2, MATCAP1, MATCAP2, MATN4, MB, MBD1,
MBD2, MBD6, MBP, MCC, MCEMP1, MCF2L2, MCM2, MCM4, MCM5, MCOLN1, MCOLN2, MCRIP1, MDC1, MDFI, MDGA1, MDS2, MEA1, MEAK7, MECP2, MED10, MED12, MED14, MED15, MED24, MED25
